ubiquitin conjugating enzyme binding (GO:0031624)
Caenorhabditis elegans, WormEnrichr library GO Molecular Function AutoRIF Predicted zscore

Set type: genes predicted for the term from their co-expression with genes already linked to it

Genes (200):
act-2, alg-2, ari-1.2, asd-1, atg-18, attf-2, baz-2, bcl-7, bed-1, bet-2, C02B10.4, C02F5.13, C04A11.2, C05C10.5, C09E7.4, C09H10.5, C16E9.2, C41D11.3, cam-1, cbp-1, ccm-3, ccr-4, cdc-14, cdl-1, ced-9,
ceh-38, ceh-58, cfp-1, cgp-1, chdp-1, cks-1, clec-88, cls-3, coh-1, cpsf-4, csk-1, cyb-1, cyb-3, cyy-1, D2030.8, daf-1, daf-19, dcap-2, dhhc-1, dpff-1, dpy-21, dpy-28, dpy-30, DY3.8, eak-7,
efl-1, egl-18, egl-27, egrh-1, ensa-1, epg-7, ergo-1, F10E9.3, F25H2.4, F28H6.4, F31A3.5, F36D4.5, F46H5.4, F48A11.4, F52D10.2, F54D5.5, gei-4, grp-1, gsp-2, ham-3, hel-1, his-72, hlh-2, hrpa-1, hrpf-2,
hst-6, htz-1, ing-3, jhdm-1, jmjd-2, K04C1.2, K04C2.3, K04G7.1, K05C4.7, K10C3.4, kin-4, lag-1, let-526, let-92, lin-37, lin-53, lin-54, lin-65, lin-66, lsd-1, lsy-22, M01E5.3, mab-20, mbk-2, mcm-7,
mec-8, meg-2, mei-1, mig-38, mob-4, mom-5, mrg-1, mtm-3, nfya-1, nhr-20, noca-1, npp-18, npp-8, nrd-1, nrde-3, nyn-2, orc-2, otub-4, panl-3, pap-1, pbrm-1, pcn-1, peli-1, picc-1, pkn-1,
pola-1, pos-1, pph-6, pqe-1, pqn-21, pqn-51, pqn-65, R04E5.8, R07E4.5, R09F10.3, ran-1, rbm-22, rbr-2, rfc-3, rif-1.1, rnp-1, rsp-2, rsp-4, rsp-6, rsp-8, rtfo-1, sam-4, saps-1, sdc-1, sli-1,
smk-1, snap-1, snx-27, sop-2, sor-1, spat-1, spat-3, spr-3, src-1, sup-17, sur-2, sur-6, swsn-1, swsn-4, swsn-7, T09B9.1, T23F2.5, T28D9.4, taf-10, taf-12, tam-1, tba-1, tbb-2, tbp-1, tlk-1,
tol-1, top-1, tost-1, tres-1, trpp-9, tsp-12, ttb-1, ubc-3, unc-40, unc-84, vab-1, W05H9.2, wdr-5.1, wnk-1, xpo-1, xpo-2, Y50D4C.6, ZC53.1, zen-4, zer-1, zfp-1, ZK154.5, ZK484.3, ztf-11, ztf-8
